GO term: heme transmembrane transporter activity
Species: Macaca mulatta
Database: Gene Ontology annotations
Description: Enables the transfer of heme from one side of a membrane to the other.
Identifier: GO:0015232
Synonyms: haem transporter activity
Parent terms: is a transmembrane transporter activity
Child terms with annotated genes: ABC-type heme transporter activity (2)
Aspect: molecular function
Evidence codes: IBA biological aspect of ancestor; IEA electronic annotation

Genes annotated directly (3):
- FLVCR1 (FLVCR choline and heme transporter 1): enables, IBA; IEA
- FLVCR2 (FLVCR heme transporter 2): enables, IBA; IEA
- SLC48A1 (solute carrier family 48 member 1): enables, IBA; IEA

Genes annotated directly: enables, IEA (7):
- HPX (hemopexin)
- ABCC5 (ATP binding cassette subfamily C member 5)
- ABCB6 (ATP binding cassette subfamily B member 6)
- PGRMC2 (progesterone receptor membrane component 2)
- ABCB7 (ATP binding cassette subfamily B member 7)
- ATG9A (autophagy related 9A)
- SLC46A1 (solute carrier family 46 member 1)
